Disease: autosomal recessive intellectual developmental disorder 72
Species: Xenopus tropicalis
Database: Alliance of Genome Resources disease annotations
Description: An autosomal recessive intellectual developmental disorder that has material basis in homozygous mutation in the METTL5 gene on chromosome 2q31.
Identifier: DOID:0080765
Synonyms: autosomal recessive mental retardation 72; MRT72
Parent terms: is a autosomal recessive intellectual developmental disorder
Evidence codes: IEA electronic annotation

Associated genes (1):
- mettl5 (methyltransferase 5, N6-adenosine): implicated via orthology, IEA based on METTL5 (Hsa), mettl5 (Dre)
